Organism: Homo sapiens
Source: Harmonizome dataset DisGeNET Gene-Disease Associations
Set type: disease
Association: gene-disease associations curated from genetic association studies
Measurement: genetic association by data aggregation from genome-wide association and other genetic association studies

Genes (33):
- ADIPOQ (adiponectin, C1Q and collagen domain containing)
- APOE (apolipoprotein E)
- ASIC1 (acid sensing ion channel subunit 1)
- ATF7IP (activating transcription factor 7 interacting protein)
- C9orf72 (C9orf72-SMCR8 complex subunit)
- CASP8 (caspase 8)
- CSF1R (colony stimulating factor 1 receptor)
- CSF2 (colony stimulating factor 2)
- CTNNB1 (catenin beta 1)
- CXCL10 (C-X-C motif chemokine ligand 10)
- CXCL13 (C-X-C motif chemokine ligand 13)
- GEM (GTP binding protein overexpressed in skeletal muscle)
- GRN (granulin precursor)
- HLA-DRB1 (major histocompatibility complex, class II, DR beta 1)
- HMGB1 (high mobility group box 1)
- IFNB1 (interferon beta 1)
- IL10 (interleukin 10)
- IL7R (interleukin 7 receptor)
- KIF1B (kinesin family member 1B)
- KIR3DL1 (killer cell immunoglobulin like receptor, three Ig domains and long cytoplasmic tail 1)
- KRT20 (keratin 20)
- LAMC2 (laminin subunit gamma 2)
- MS4A1 (membrane spanning 4-domains A1)
- OMG (oligodendrocyte myelin glycoprotein)
- P2RX7 (purinergic receptor P2X 7)
- PLP1 (proteolipid protein 1)
- RBM45 (RNA binding motif protein 45)
- RNMT (RNA guanine-7 methyltransferase)
- SLC6A3 (solute carrier family 6 member 3)
- TGM6 (transglutaminase 6)
- THBS1 (thrombospondin 1)
- TNF (tumor necrosis factor)
- WNT1 (Wnt family member 1)

Gene list: Multiple Sclerosis, Primary Progressive
Link: https://www.disgenet.org/browser/0/1/0/C0751964
